GO term: negative regulation of G2/MI transition of meiotic cell cycle
Species: Homo sapiens
Database: Gene Ontology annotations
Description: Any signaling pathway that decreases or inhibits the activity of a cell cycle cyclin-dependent protein kinase to modulate the switch from G2 phase to MI phase of the meiotic cell cycle.
Identifier: GO:0110031
Parent terms: is a regulation of G2/MI transition of meiotic cell cycle; is a negative regulation of meiotic cell cycle phase transition; is a negative regulation of cell cycle G2/M phase transition
Regulates: negatively regulates G2/MI transition of meiotic cell cycle
Aspect: biological process
Evidence codes: IBA biological aspect of ancestor

Genes annotated directly (3):
- PDIK1L (PDLIM1 interacting kinase 1 like): involved in, IBA
- PKMYT1 (protein kinase, membrane associated tyrosine/threonine 1): involved in, IBA
- STK35 (serine/threonine kinase 35): involved in, IBA
